Organism: Homo sapiens
Source: CellMarker 2.0
Tissue: Skin
Condition: Melanoma

Marker genes (1):
- HNF1A (HNF1 homeobox A): reported as TCF-1; experiment (PMID 33123174)

Cell type: Progenitor-like CD8+ T cell, Skin, Melanoma
Papers: Helpless Priming Sends CD8+ T Cells on the Road to Exhaustion. Frontiers in immunology 2020 (PMID 33123174)
